# PMC4122406-pone.0104158.s010.pdf-55-MYO3A MYO3A

Organism: Homo sapiens
Source: Enrichr library Rummagene kinases
Set type: gene sets mined from supplementary tables of open-access papers
Resource: https://rummagene.com/

Genes (30):
MICOS10-NBL1, MYO3A, MYO5A, MYOCD, MYOD1, MYOM1, MYRIP, MYT1, NANOS1, NAPRT, NBL1, NCSTN, NDN, NDRG2, NDRG4, NDUFA8, NEBL, NEFH, NEFM, NEGR1, NEIL1, NEK3, NLRP10, NLRP12, NLRP14,
NLRP2, NLRP4, NLRP5, NLRP7, NLRP9

Study: PMC4122406
